Organism: Mus musculus
Source: Gene Ontology annotations
Aspect: biological process
Evidence codes: IEA electronic annotation; IGI genetic interaction; IMP mutant phenotype; ISO sequence orthology; TAS traceable author statement

Genes annotated directly (12):
- Fcgr2b (Fc receptor, IgG, low affinity IIb): acts upstream of or within, IMP PMID:16492738
- Gpr17 (G protein-coupled receptor 17): acts upstream of or within, IGI with Cysltr1 PMID:20574000; IMP PMID:20574000
- Gpx1 (glutathione peroxidase 1): acts upstream of or within, IGI with Gpx1 PMID:12751789; IGI with Gpx2 PMID:12751789 | involved in, IEA
- Gpx2 (glutathione peroxidase 2): acts upstream of or within, IGI with Gpx1 PMID:12751789; IGI with Gpx2 PMID:12751789 | involved in, IEA
- Il12b (interleukin 12b): acts upstream of or within, IMP PMID:16949315
- Mkrn2 (makorin, ring finger protein, 2): involved in, IMP (has input Rela) PMID:28378844
- Nlrp6 (NLR family, pyrin domain containing 6): involved in, IMP PMID:22763455
- Nod2 (nucleotide-binding oligomerization domain containing 2): acts upstream of or within, IMP PMID:16949315
- Pomc (pro-opiomelanocortin-alpha): involved in, ISO
- Psma1 (proteasome subunit alpha 1): involved in, IMP PMID:12874245; TAS PMID:19526544
- Psmb4 (proteasome (prosome, macropain) subunit, beta type 4): involved in, IMP PMID:12874245
- Trem2 (triggering receptor expressed on myeloid cells 2): involved in, IMP (part of cellular response to lipopolysaccharide; occurs in microglial cell) PMID:29663649

Further genes annotated to more specific terms (8):
Adcyap1 Il10 Il20rb Npy Npy1r Npy5r Selenos Spn

GO term: negative regulation of inflammatory response to antigenic stimulus
Any process that stops, prevents, or reduces the frequency, rate, or extent of an inflammatory response to an antigenic stimulus.
Identifier: GO:0002862
Synonyms: down regulation of inflammatory response to antigenic stimulus; down-regulation of inflammatory response to antigenic stimulus; downregulation of inflammatory response to antigenic stimulus
Parent terms: is a regulation of inflammatory response to antigenic stimulus; is a negative regulation of inflammatory response; is a negative regulation of immune response
Regulates: negatively regulates inflammatory response to antigenic stimulus
Child terms with annotated genes: negative regulation of acute inflammatory response to antigenic stimulus (8); negative regulation of chronic inflammatory response to antigenic stimulus (1)
